Organism: Mus musculus
Source: miEAA, GO Annotations indirect mature

microRNAs (44):
- mmu-let-7b-5p
- mmu-miR-1195
- mmu-miR-124-3p
- mmu-miR-136-5p
- mmu-miR-140-5p
- mmu-miR-155-3p
- mmu-miR-17-5p
- mmu-miR-181a-5p
- mmu-miR-185-5p
- mmu-miR-190a-5p
- mmu-miR-1927
- mmu-miR-1943-5p
- mmu-miR-1983
- mmu-miR-20a-5p
- mmu-miR-223-3p
- mmu-miR-290a-3p
- mmu-miR-292a-3p
- mmu-miR-301b-3p
- mmu-miR-3065-5p
- mmu-miR-3089-5p
- mmu-miR-30e-5p
- mmu-miR-31-5p
- mmu-miR-324-3p
- mmu-miR-329-3p
- mmu-miR-340-5p
- mmu-miR-3473a
- mmu-miR-362-3p
- mmu-miR-362-5p
- mmu-miR-378a-3p
- mmu-miR-412-3p
- mmu-miR-425-5p
- mmu-miR-466i-3p
- mmu-miR-467a-5p
- mmu-miR-5135
- mmu-miR-541-5p
- mmu-miR-665-3p
- mmu-miR-706
- mmu-miR-759
- mmu-miR-7a-1-3p
- mmu-miR-7a-2-3p
- mmu-miR-7b-5p
- mmu-miR-804
- mmu-miR-882
- mmu-miR-9-5p

microRNA set: positive regulation of ATP-dependent activity (GO:0032781)
